Organism: Canis lupus familiaris
Source: Gene Ontology annotations
Aspect: biological process
Evidence codes: IBA biological aspect of ancestor; IEA electronic annotation

Genes annotated directly (2):
- IQCF1 (IQ motif containing F1): involved in, IBA
- CCR6 (C-C motif chemokine receptor 6): involved in, IEA

GO term: positive regulation of flagellated sperm motility involved in capacitation
The process in which the controlled movement of a flagellated sperm cell is initiated as part of the process required for flagellated sperm to reach fertilization competence.
Identifier: GO:0060474
Parent terms: is a reproductive process; is a positive regulation of flagellated sperm motility; part of sperm capacitation
